Organism: Rattus norvegicus
Source: miEAA, GO Annotations indirect mature

microRNAs (8):
rno-miR-21-5p, rno-miR-146a-5p, rno-miR-208a-3p, rno-miR-200c-3p, rno-miR-200b-3p, rno-miR-200a-3p, rno-miR-29a-3p, rno-miR-429

microRNA set: regulation of transforming growth factor beta receptor signaling pathway (GO:0017015)
